Organism: Danio rerio
Source: Alliance of Genome Resources disease annotations
Evidence codes: IEA electronic annotation

Associated genes (28):
- bet1l (Bet1 golgi vesicular membrane trafficking protein like): marker via orthology, IEA based on BET1L (Hsa)
- angpt2a (angiopoietin 2a): marker via orthology, IEA based on ANGPT2 (Hsa)
- tsg101b (tumor susceptibility 101b): implicated via orthology, IEA based on TSG101 (Hsa)
- angpt1 (angiopoietin 1): marker via orthology, IEA based on ANGPT1 (Hsa)
- foxo3b (forkhead box O3b): marker via orthology, IEA based on FOXO3 (Hsa)
- mapk1 (mitogen-activated protein kinase 1): implicated via orthology, IEA based on MAPK1 (Hsa)
- mapk3 (mitogen-activated protein kinase 3): implicated via orthology, IEA based on MAPK3 (Hsa)
- pdcd10b (programmed cell death 10b): marker via orthology, IEA based on PDCD10 (Hsa)
- pik3r1 (phosphoinositide-3-kinase, regulatory subunit 1 (alpha)): implicated via orthology, IEA based on PIK3R1 (Hsa)
- axin2 (axin 2 (conductin, axil)): implicated via orthology, IEA based on AXIN2 (Hsa)
- arid1ab (AT-rich interaction domain 1Ab): implicated via orthology, IEA based on ARID1A (Hsa)
- rca2.1 (regulator of complement activation group 2 gene 1): marker via orthology, IEA based on CD55 (Hsa)
- foxo3a (forkhead box O3A): marker via orthology, IEA based on FOXO3 (Hsa)
- tp53 (tumor protein p53): implicated via orthology, IEA based on TP53 (Hsa) | marker via orthology, IEA based on TP53 (Hsa)
- gpx3 (glutathione peroxidase 3): marker via orthology, IEA based on Gpx3 (Rno)
- pdcd10a (programmed cell death 10a): marker via orthology, IEA based on PDCD10 (Hsa)
- rca2.2 (regulator of complement activation group 2 gene 2): marker via orthology, IEA based on CD55 (Hsa)
- si:ch73-217n20.1 (si:ch73-217n20.1): marker via orthology, IEA based on CD55 (Hsa)
- rrm2 (ribonucleotide reductase M2 polypeptide): implicated via orthology, IEA based on Rrm2 (Rno)
- tsg101a (tumor susceptibility 101a): implicated via orthology, IEA based on TSG101 (Hsa)
- ebag9 (estrogen receptor binding site associated antigen 9): marker via orthology, IEA based on EBAG9 (Hsa)
- im:7151449 (im:7151449): marker via orthology, IEA based on CD55 (Hsa)
- irf1b (interferon regulatory factor 1b): implicated via orthology, IEA based on Irf1 (Rno)
- tgfbr3 (transforming growth factor, beta receptor III): marker via orthology, IEA based on TGFBR3 (Hsa)
- jun (Jun proto-oncogene, AP-1 transcription factor subunit): marker via orthology, IEA based on JUN (Hsa)
- angpt2b (angiopoietin 2b): marker via orthology, IEA based on ANGPT2 (Hsa)
- arid1aa (AT-rich interaction domain 1Aa): implicated via orthology, IEA based on ARID1A (Hsa)
- ptges (prostaglandin E synthase): marker via orthology, IEA based on PTGES (Hsa)

Further genes annotated to more specific terms (1):
- brca2 (BRCA2 DNA repair associated)

Disease: endometrial adenocarcinoma
An endometrial carcinoma that derives from epithelial cells of glandular origin.
Identifier: DOID:2870
Synonyms: adenocarcinoma of endometrium; adenocarcinoma of the endometrium; adenocarcinoma of uterus; EEC; endometrial adenoacanthoma; endometrial endometrioid adenocarcinoma
Parent terms: is a adenocarcinoma; is a Endometrioid Carcinomas
Child terms with annotated genes: endometrial serous adenocarcinoma (1)
